Organism: Homo sapiens
Source: GeneSigDB
Tissue: Mesenchymal Stem Cells
Study organism: Human
Platform: Custom cDNA Array
Source paper: PMID 18702172, Table41

Genes (20):
- CD36 (CD36 molecule (CD36 blood group))
- CD74 (CD74 molecule)
- CFB (complement factor B)
- CHI3L1 (chitinase 3 like 1)
- COL14A1 (collagen type XIV alpha 1 chain)
- CTSB (cathepsin B)
- FBLN1 (fibulin 1)
- FHL2 (four and a half LIM domains 2)
- IGFBP2 (insulin like growth factor binding protein 2)
- IGFBP6 (insulin like growth factor binding protein 6)
- KLF11 (KLF transcription factor 11)
- LAMB1 (laminin subunit beta 1)
- LGALS1 (galectin 1)
- MMP1 (matrix metallopeptidase 1)
- NCAM1 (neural cell adhesion molecule 1)
- NINJ1 (ninjurin 1)
- NPPC (natriuretic peptide C)
- STXBP2 (syntaxin binding protein 2)
- TIMP1 (TIMP metallopeptidase inhibitor 1)
- TWIST1 (twist family bHLH transcription factor 1)

Signature: MesenchymalStemCells_Boeuf08_23genes
Table 4. Genes down-regulated during chondrogenic differentiation of MSC spheroids; Mean expression levels of pre-chondrogenic cluster 1 (mean 1) and of chondrogenic cluster 2 (mean 2) and the corresponding ratio (mean1 :mean2) are shown.
